TRAF6 (TNF receptor associated factor 6)
Homo sapiens, TFLink, small- and large-scale evidence

Targets (3):
- VEGFA (vascular endothelial growth factor A)
- CD40 (CD40 molecule)
- TICAM1 (TIR domain containing adaptor molecule 1)
